GO term: vitamin D receptor signaling pathway
Species: Homo sapiens
Database: Gene Ontology annotations
Description: A nuclear receptor-mediated signaling pathway initiated by vitamin D binding to an intracellular receptor of the nuclear receptor protein family, and ending with regulation of a downstream cellular process, e.g. transcription.
Identifier: GO:0070561
Synonyms: intracellular vitamin D receptor signaling pathway; nuclear receptor-mediated vitamin D signaling pathway; VDR signaling pathway; vitamin D receptor signalling pathway
Parent terms: is a hormone-mediated signaling pathway; is a nuclear receptor-mediated signaling pathway; part of cellular response to vitamin D
Aspect: biological process
Evidence codes: IDA direct assay; IEA electronic annotation; IMP mutant phenotype; ISS sequence or structural similarity; NAS non-traceable author statement

Genes annotated directly (4):
- PIM1 (Pim-1 proto-oncogene, serine/threonine kinase): involved in, IMP PMID:22720752
- NCOA3 (nuclear receptor coactivator 3): involved in, IDA PMID:9267036
- CYP24A1 (cytochrome P450 family 24 subfamily A member 1): involved in, NAS PMID:16720713
- VDR (vitamin D receptor): involved in, IDA PMID:16549446; IMP PMID:28698609; ISS; IEA
